Organism: Rattus norvegicus
Source: Alliance of Genome Resources disease annotations
Evidence codes: IEA electronic annotation

Associated genes (13):
- Mbl2 (mannose binding lectin 2): marker via orthology, IEA based on MBL2 (Hsa) | implicated via orthology, IEA based on MBL2 (Hsa)
- Cd163 (CD163 molecule): marker via orthology, IEA based on CD163 (Hsa)
- Lta (lymphotoxin alpha): implicated via orthology, IEA based on LTA (Hsa)
- RT1-Ba (RT1 class II, locus Ba): implicated via orthology, IEA based on HLA-DQA1 (Hsa)
- Tnf (tumor necrosis factor): implicated via orthology, IEA based on TNF (Hsa)
- Il2rb (interleukin 2 receptor subunit beta): implicated via orthology, IEA based on IL2RB (Hsa)
- Il10 (interleukin 10): marker via orthology, IEA based on IL10 (Hsa)
- Ccl4 (C-C motif chemokine ligand 4): marker via orthology, IEA based on CCL4 (Hsa)
- Ccr3 (C-C motif chemokine receptor 3): marker via orthology, IEA based on CCR3 (Hsa)
- Nfe2l2 (NFE2 like bZIP transcription factor 2): marker via orthology, IEA based on NFE2L2 (Hsa)
- Slc11a1 (solute carrier family 11 member 1): implicated via orthology, IEA based on SLC11A1 (Hsa)
- Csf2 (colony stimulating factor 2): implicated via orthology, IEA based on CSF2 (Hsa)
- Hmox1 (heme oxygenase 1): marker via orthology, IEA based on HMOX1 (Hsa)

Disease: visceral leishmaniasis
A leishmaniasis that is the most severe form of the disease caused by protozoan parasites of the Leishmania genus, resulting in the infection of the internal organs such as liver, spleen and bone marrow. The symptoms include fever, weight loss, and an enlarged spleen and liver.
Identifier: DOID:9146
Synonyms: black fever; infection by visceral leishmaniasis; kala azar
Parent terms: is a bone disease; is a splenic disease; is a liver disease; is a leishmaniasis
